Organism: Homo sapiens
Source: Harmonizome dataset ENCODE Transcription Factor Targets (part 1 of 4)
Set type: transcription factor
Association: target gene-transcription factor associations by binding of transcription factor near transcription start site of gene
Measurement: transcription factor DNA-binding by ChIP-seq

Genes (9608):
A3GALT2, AAAS, AACS, AAGAB, AAK1, AAMDC, AANAT, AAR2, AARS1, AARSD1, AASDH, AASDHPPT, AASS, ABCA1, ABCA17P, ABCA3, ABCA7, ABCB10, ABCB4, ABCB6, ABCB7, ABCB8, ABCB9, ABCC1, ABCC2,
ABCC4, ABCC5, ABCC6, ABCC9, ABCD3, ABCD4, ABCF2, ABCF3, ABCG1, ABCG2, ABCG4, ABHD12, ABHD13, ABHD15, ABHD16A, ABHD17B, ABHD18, ABHD2, ABHD3, ABHD4, ABHD5, ABHD8, ABI1, ABI2, ABI3,
ABL1, ABLIM3, ABRACL, ABRAXAS1, ABRAXAS2, ABT1, ABTB1, ABTB2, ACAA1, ACAA2, ACACA, ACAD10, ACAD8, ACAD9, ACADSB, ACAP3, ACAT1, ACAT2, ACBD3, ACBD4, ACBD5, ACBD6, ACCS, ACER2, ACER3,
ACHE, ACIN1, ACKR1, ACLY, ACO2, ACOD1, ACOT1, ACOT13, ACOT4, ACOT6, ACOT8, ACOT9, ACOX1, ACOX3, ACP1, ACP2, ACP5, ACP6, ACSF3, ACSL1, ACSL3, ACSL4, ACSL5, ACSM2A, ACSM3,
ACSM4, ACSS1, ACSS2, ACTA2, ACTB, ACTL10, ACTL6A, ACTL9, ACTMAP, ACTN3, ACTN4, ACTR10, ACTR1A, ACTR1B, ACTR2, ACTR3, ACTR3B, ACTR5, ACTR6, ACTR8, ACTRT3, ACVR1, ACVR1B, ACVR2A, ACVRL1,
ACYP1, ADAM10, ADAM17, ADAM21, ADAM22, ADAM30, ADAM9, ADAMTS12, ADAMTS13, ADAMTS3, ADAMTS6, ADAP1, ADAP2, ADAR, ADARB1, ADAT1, ADAT2, ADAT3, ADCK1, ADCK5, ADCY6, ADCY7, ADD1, ADD3, ADGRA3,
ADGRD1, ADGRE3, ADGRE4P, ADGRE5, ADGRF3, ADGRG1, ADGRG5, ADGRG6, ADGRG7, ADGRL1, ADH5, ADIPOR1, ADIPOR2, ADISSP, ADK, ADM, ADM2, ADNP, ADNP2, ADO, ADORA2B, ADORA3, ADPGK, ADPRH, ADPRM,
ADRA1A, ADRA1D, ADRB2, ADRM1, ADSS1, ADSS2, ADTRP, AEBP2, AEN, AFF1, AFF3, AFF4, AFG1L, AFG2A, AFG3L2, AFMID, AFTPH, AGA, AGAP1, AGAP2, AGAP3, AGBL5, AGER, AGFG1, AGFG2,
AGGF1, AGO1, AGO2, AGO3, AGO4, AGPAT1, AGPAT4, AGPAT5, AGPS, AGR2, AGRN, AGTPBP1, AGTR1, AGTRAP, AHCTF1, AHCY, AHCYL1, AHCYL2, AHNAK, AHSA1, AHSA2P, AHSG, AHSP, AICDA, AIDA,
AIF1, AIF1L, AIFM1, AIFM2, AIMP2, AIPL1, AIRIM, AIRN, AK1, AK2, AK7, AK8, AKAP1, AKAP10, AKAP11, AKAP13, AKAP5, AKAP6, AKAP7, AKAP8, AKAP8L, AKIRIN1, AKIRIN2, AKNA, AKNAD1,
AKR1A1, AKR1B1, AKR1B10, AKR1C1, AKR1E2, AKT1, AKT1S1, AKT2, ALAD, ALAS1, ALAS2, ALB, ALDH16A1, ALDH18A1, ALDH1A1, ALDH1B1, ALDH1L2, ALDH2, ALDH3A1, ALDH3A2, ALDH3B1, ALDH4A1, ALDH5A1, ALDH8A1, ALDH9A1,
ALDOA, ALG11, ALG12, ALG13, ALG2, ALG3, ALG5, ALG6, ALG8, ALG9, ALKBH1, ALKBH2, ALKBH5, ALKBH7, ALKBH8, ALMS1, ALOX12, ALOX12B, ALOX5, ALOX5AP, ALOXE3, ALPI, ALPK1, ALPK3, ALPL,
ALS2, ALYREF, AMD1, AMD1P2, AMDHD1, AMDHD2, AMER1, AMFR, AMHR2, AMIGO2, AMMECR1L, AMN1, AMOTL1, AMPD2, AMPH, AMZ1, AMZ2, AMZ2P1, ANAPC11, ANAPC13, ANAPC15, ANAPC16, ANAPC2, ANAPC4, ANAPC5,
ANG, ANGPT1, ANGPTL4, ANGPTL6, ANKFY1, ANKH, ANKHD1, ANKHD1-EIF4EBP3, ANKLE1, ANKLE2, ANKMY2, ANKRA2, ANKRD1, ANKRD10, ANKRD12, ANKRD13A, ANKRD16, ANKRD17, ANKRD18B, ANKRD23, ANKRD24, ANKRD26, ANKRD27, ANKRD28, ANKRD30BL,
ANKRD33B, ANKRD34A, ANKRD36, ANKRD37, ANKRD39, ANKRD40, ANKRD42, ANKRD44, ANKRD45, ANKRD46, ANKRD49, ANKRD53, ANKRD54, ANKRD55, ANKRD61, ANKRD9, ANKS1A, ANKS3, ANKZF1, ANLN, ANO1, ANO10, ANO3, ANO6, ANP32A,
ANP32B, ANP32E, ANPEP, ANTKMT, ANXA11, ANXA2, ANXA2R, ANXA4, ANXA5, ANXA7, AOPEP, AOX1, AP1G1, AP1G2, AP1M1, AP1M2, AP1S2, AP2A1, AP2A2, AP2B1, AP2M1, AP2S1, AP3D1, AP3M1, AP3M2,
AP3S1, AP3S2, AP4B1, AP4E1, AP4M1, AP4S1, AP5M1, AP5S1, APAF1, APBA1, APBB1IP, APBB3, APC, APEH, APEX1, APEX2, APH1A, API5, APIP, APLF, APLNR, APLP2, APMAP, APOA1, APOA4,
APOBEC1, APOBEC3B, APOBEC3C, APOBEC3D, APOBEC3F, APOBR, APOC1, APOC3, APOC4, APOE, APOL2, APOL4, APOLD1, APOO, APOOL, APPL1, APPL2, APTX, AQP1, AQP10, AQP11, AQP2, AQP3, AQP8, AQP9,
AQR, ARAF, ARAP3, ARCN1, AREL1, ARF3, ARF4, ARF5, ARF6, ARFGAP2, ARFGAP3, ARFGEF2, ARFIP1, ARFIP2, ARGFXP2, ARHGAP1, ARHGAP10, ARHGAP11A, ARHGAP11B, ARHGAP12, ARHGAP15, ARHGAP17, ARHGAP18, ARHGAP19, ARHGAP19-SLIT1,
ARHGAP21, ARHGAP22, ARHGAP25, ARHGAP26, ARHGAP30, ARHGAP33, ARHGAP4, ARHGAP9, ARHGDIB, ARHGDIG, ARHGEF1, ARHGEF10, ARHGEF11, ARHGEF12, ARHGEF15, ARHGEF18, ARHGEF2, ARHGEF25, ARHGEF33, ARHGEF37, ARHGEF40, ARHGEF6, ARHGEF9, ARID1A, ARID1B,
ARID2, ARID3A, ARID3B, ARID4A, ARID4B, ARID5A, ARID5B, ARIH1, ARIH2, ARIH2OS, ARK2N, ARL1, ARL10, ARL13B, ARL14EPL, ARL15, ARL16, ARL2, ARL2-SNX15, ARL2BP, ARL3, ARL4A, ARL4D, ARL5A, ARL5C,
ARL6, ARL6IP1, ARL6IP4, ARL6IP5, ARL6IP6, ARL8B, ARL9, ARMC1, ARMC10, ARMC5, ARMC6, ARMC7, ARMC8, ARMC9, ARMCX2, ARMCX4, ARMCX5, ARMCX5-GPRASP2, ARMH1, ARMH3, ARNT, ARPC1A, ARPC1B, ARPC2, ARPC3,
ARPC4, ARPC5L, ARPP19, ARRB1, ARRB2, ARRDC2, ARRDC3, ARRDC4, ARSA, ARSB, ARSG, ARSK, ART1, ART3, ART4, ARTN, ARV1, AS3MT, ASAH1, ASAH2, ASAP1, ASB1, ASB10, ASB11, ASB13,
ASB15, ASB16-AS1, ASB17, ASB3, ASB4, ASB6, ASB7, ASCC1, ASCC2, ASCC3, ASCL5, ASF1A, ASF1B, ASGR1, ASH2L, ASIC1, ASIC4, ASL, ASNS, ASPDH, ASPH, ASPM, ASPSCR1, ASTE1, ASTL,
ASXL1, ASXL2, ATAD1, ATAD2, ATAD2B, ATAD5, ATAT1, ATE1, ATF1, ATF3, ATF4, ATF5, ATF6, ATF6B, ATF7, ATF7IP, ATG10, ATG101, ATG12, ATG13, ATG16L1, ATG16L2, ATG2A, ATG2B, ATG3,
ATG4A, ATG4B, ATG4C, ATG4D, ATG9A, ATG9B, ATIC, ATL1, ATL2, ATL3, ATM, ATMIN, ATOSA, ATOSB, ATOX1, ATP10D, ATP11A, ATP11B, ATP11C, ATP13A1, ATP13A2, ATP13A3, ATP1A1, ATP1A1-AS1, ATP1B2,
ATP1B3, ATP23, ATP2A3, ATP2B4, ATP2C1, ATP4A, ATP5F1B, ATP5F1C, ATP5F1D, ATP5IF1, ATP5MC1, ATP5MC2, ATP5MC3, ATP5ME, ATP5MF, ATP5MG, ATP5PB, ATP5PD, ATP5PF, ATP5PO, ATP6V0A1, ATP6V0A2, ATP6V0A4, ATP6V0C, ATP6V0D1,
ATP6V0E1, ATP6V1A, ATP6V1B2, ATP6V1C1, ATP6V1E1, ATP6V1F, ATP6V1G2, ATP6V1H, ATP7B, ATP8A1, ATP8A2, ATP8B2, ATP8B3, ATP9B, ATPAF1, ATPAF2, ATPSCKMT, ATR, ATRAID, ATRIP, ATRN, ATRNL1, ATRX, ATXN1, ATXN1L,
ATXN2L, ATXN7, ATXN7L1, ATXN7L2, ATXN7L3, ATXN7L3B, AUP1, AURKA, AURKAIP1, AURKB, AVEN, AVIL, AVL9, AVPI1, AXIN1, AXL, AZI2, AZIN1, B2M, B3GALNT2, B3GALT2, B3GALT4, B3GALT6, B3GLCT, B3GNT2,
B3GNT3, B3GNT7, B3GNT8, B3GNT9, B4GALNT4, B4GALT1, B4GALT3, B4GALT4, B4GALT5, B4GALT6, B4GALT7, B9D2, BAAT, BABAM1, BABAM2, BACC1, BACE2, BACH1, BAD, BAG1, BAG2, BAG3, BAG4, BAG5, BAG6,
BAHCC1, BAHD1, BAIAP2, BAK1, BAMBI, BANF1, BANP, BAP1, BARD1, BATF2, BAX, BAZ1A, BAZ1B, BAZ2A, BAZ2B, BBC3, BBIP1, BBLN, BBOF1, BBS1, BBS12, BBS4, BBS5, BBS7, BBS9,
BBX, BCAP29, BCAS2, BCAS3, BCAT1, BCAT2, BCCIP, BCDIN3D, BCKDHA, BCL10, BCL11A, BCL2, BCL2L1, BCL2L11, BCL2L12, BCL2L13, BCL2L15, BCL3, BCL6, BCL6B, BCL7A, BCL7B, BCL7C, BCL9L, BCLAF1,
BCLAF3, BCO1, BCOR, BCS1L, BDH1, BDP1, BECN1, BEND6, BEST1, BEST3, BET1, BEX4, BFAR, BGLAP, BHLHA15, BHLHE40, BICD2, BICDL1, BICRAL, BID, BIN1, BIN2, BIN3, BIRC2, BIRC3,
BIRC6, BIVM, BKGD, BLCAP, BLM, BLMH, BLOC1S2, BLOC1S3, BLOC1S4, BLOC1S5, BLOC1S5-TXNDC5, BLOC1S6, BLTP1, BLTP2, BLTP3A, BLVRA, BLVRB, BLZF1, BMAL1, BMAL2, BMERB1, BMF, BMP2K, BMPR1A, BMPR2,
BMS1P4, BNIP2, BNIP3L, BNIP5, BOD1, BOD1L1, BOLA1, BOLA2, BOLA3-DT, BORA, BORCS5, BORCS6, BORCS7, BORCS7-ASMT, BORCS8, BORCS8-MEF2B, BPGM, BPNT1, BPNT2, BPTF, BRAF, BRAP, BRAT1, BRCA1, BRCA2,
BRD3, BRD4, BRD7, BRD8, BRD9, BRF1, BRI3, BRIP1, BRIX1, BRMS1, BRMS1L, BROX, BRPF1, BRPF3, BRWD1, BRWD1-AS1, BRWD3, BSDC1, BSG, BSPRY, BST2, BTAF1, BTBD1, BTBD10, BTBD16,
BTBD18, BTBD19, BTBD2, BTBD7, BTBD8, BTBD9, BTC, BTD, BTF3, BTF3L4, BTG1, BTG2, BTG3, BTG4, BTK, BTN1A1, BTN3A3, BTNL10P, BTNL2, BTNL9, BTRC, BUB1, BUB3, BUD13, BUD23,
BUD31, BYSL, BZW1, BZW2, C10orf71, C10orf88, C10orf95, C11orf21, C11orf24, C11orf42, C11ORF48, C11orf58, C11orf65, C11orf91, C12orf43, C12orf56, C12orf57, C12orf60, C12orf71, C14orf119, C15orf40, C15orf61, C15orf62, C16orf54, C16orf86,
C16orf90, C16orf95, C17orf58, C17orf75, C18orf32, C19orf12, C19orf25, C19orf38, C19orf67, C19orf81, C1GALT1, C1orf116, C1orf122, C1orf146, C1orf159, C1orf162, C1orf198, C1orf21, C1orf35, C1orf50, C1orf52, C1orf53, C1orf54, C1orf74, C1QB,
C1QBP, C1QTNF1, C1QTNF12, C1QTNF2, C1RL, C1S, C20orf173, C20orf203, C20orf96, C21orf58, C21orf91, C22orf23, C2CD2L, C2CD3, C2CD4A, C2CD5, C2orf42, C2orf66, C2orf69, C2orf72, C2orf76, C3, C3AR1, C3orf38, C3orf62,
C3orf80, C4orf17, C4orf46, C5AR1, C5AR2, C5orf15, C5orf22, C5orf24, C5orf34, C5orf52, C5orf63, C6orf120, C6orf141, C6orf47, C6orf52, C6orf62, C7orf25, C8G, C8orf76, C8orf82, C9orf40, C9orf43, C9orf72, C9orf85, CA1,
CA11, CA12, CA14, CA2, CA5B, CA6, CA7, CA9, CAAP1, CAB39, CAB39L, CABIN1, CABLES2, CABP1, CABP2, CACNA1C, CACNA1F, CACNA2D4, CACNB1, CACNB3, CACTIN, CACUL1, CACYBP, CAD, CALCOCO1,
CALCRL, CALHM2, CALHM5, CALM1, CALM2, CALM3, CALML3, CALR, CAMK1D, CAMKK1, CAMKK2, CAMKMT, CAMLG, CAMSAP1, CAMSAP2, CAMSAP3, CAMTA1, CAND2, CANX, CAP2, CAPG, CAPN1, CAPN10, CAPN12, CAPN14,
CAPN15, CAPN2, CAPN3, CAPN5, CAPN7, CAPN8, CAPNS1, CAPRIN1, CAPRIN2, CAPS2, CAPZA1, CAPZA2, CAPZB, CARD14, CARD19, CARD6, CARD8, CARD8-AS1, CARF, CARHSP1, CARINH, CARM1, CARMIL3, CARNMT1, CARNS1,
CARS1, CARS2, CASC3, CASK, CASKIN2, CASP1, CASP10, CASP2, CASP3, CASP4, CASP6, CASP7, CASP8, CASP8AP2, CASP9, CASS4, CAST, CAT, CATSPER2, CATSPER2P1, CATSPERD, CATSPERG, CBFA2T3, CBFB, CBL,
CBLB, CBLL1, CBLN4, CBR4, CBX2, CBX3, CBX3P2, CBX5, CBX6, CBX8, CBY1, CCAR1, CCAR2, CCDC102A, CCDC107, CCDC112, CCDC117, CCDC12, CCDC120, CCDC126, CCDC127, CCDC137, CCDC14, CCDC141, CCDC142,
CCDC146, CCDC15, CCDC157, CCDC159, CCDC17, CCDC171, CCDC174, CCDC18, CCDC180, CCDC186, CCDC191, CCDC22, CCDC24, CCDC25, CCDC27, CCDC28B, CCDC32, CCDC34, CCDC38, CCDC43, CCDC47, CCDC50, CCDC51, CCDC54, CCDC57,
CCDC6, CCDC61, CCDC63, CCDC68, CCDC69, CCDC71, CCDC74A, CCDC77, CCDC83, CCDC85B, CCDC85C, CCDC86, CCDC87, CCDC88A, CCDC88B, CCDC88C, CCDC89, CCDC9, CCDC90B, CCDC97, CCDC9B, CCER2, CCL21, CCL25, CCM2,
CCM2L, CCNA2, CCNB1IP1, CCNB2, CCNC, CCND2, CCND3, CCNDBP1, CCNE1, CCNE2, CCNF, CCNG1, CCNG2, CCNH, CCNI, CCNJ, CCNK, CCNL2, CCNT1, CCNT2, CCNY, CCP110, CCPG1, CCR1, CCR2,
CCR3, CCR4, CCR7, CCR8, CCRL2, CCS, CCT2, CCT3, CCT4, CCT5, CCT6A, CCT6A2P, CCT6B, CCT7, CCT8, CCZ1, CD14, CD151, CD160, CD164, CD164L2, CD180, CD19, CD1D, CD200R1,
CD200R1L, CD226, CD24, CD244, CD247, CD248, CD274, CD276, CD2AP, CD2BP2, CD300LD, CD302, CD3E, CD44, CD46, CD47, CD48, CD52, CD53, CD55, CD58, CD59, CD6, CD63, CD7,
CD74, CD81, CD82, CD83, CD84, CD86, CD8A, CD99L2, CDA, CDADC1, CDAN1, CDC123, CDC14A, CDC14B, CDC16, CDC25A, CDC25B, CDC26, CDC27, CDC37L1, CDC40, CDC42, CDC42EP1, CDC42EP3, CDC42EP4,
CDC42EP5, CDC42SE1, CDC42SE2, CDC45, CDC50A, CDC6, CDC7, CDC73, CDCA2, CDCA3, CDCA4, CDCA5, CDCA7, CDCA8, CDCP2, CDH1, CDH10, CDH17, CDH24, CDIPT, CDK1, CDK10, CDK12, CDK13, CDK14,
CDK15, CDK16, CDK17, CDK19, CDK20, CDK2AP2, CDK4, CDK5, CDK5RAP2, CDK5RAP3, CDK6, CDK7, CDK8, CDKAL1, CDKL1, CDKL4, CDKL5, CDKN1B, CDKN2A, CDKN2AIP, CDKN2B, CDKN2B-AS1, CDKN2C, CDKN2D, CDKN3,
CDNF, CDPF1, CDR2, CDR2L, CDS2, CDT1, CDV3, CEACAM1, CEACAM18, CEACAM3, CEBPB, CEBPE, CEBPG, CEBPZ, CECR2, CEL, CELA1, CELA2A, CELA2B, CELA3B, CELF3, CELF4, CELF6, CEND1, CENPA,
CENPB, CENPC, CENPE, CENPF, CENPH, CENPI, CENPK, CENPL, CENPM, CENPN, CENPO, CENPT, CENPU, CENPV, CEP104, CEP120, CEP128, CEP135, CEP152, CEP164, CEP20, CEP290, CEP295, CEP350, CEP41,
CEP44, CEP55, CEP57, CEP63, CEP68, CEP70, CEP72, CEP76, CEP78, CEP83, CEP85L, CEP89, CEP95, CEP97, CEPT1, CERCAM, CERK, CERS2, CERS4, CERS5, CERT1, CETN2, CETN3, CFAP107, CFAP119,
CFAP20, CFAP206, CFAP210, CFAP276, CFAP298, CFAP36, CFAP410, CFAP57, CFAP68, CFAP70, CFAP77, CFAP96, CFAP97, CFDP1, CFI, CFL1, CFLAR, CFLAR-AS1, CFP, CGAS, CGGBP1, CGRRF1, CHAC2, CHAF1A, CHAF1B,
CHCHD1, CHCHD2, CHCHD3, CHCHD5, CHCHD7, CHCT1, CHD1, CHD1L, CHD2, CHD3, CHD4, CHD6, CHD8, CHD9, CHEK1, CHEK2, CHFR, CHIC2, CHID1, CHKB, CHM, CHMP1A, CHMP1B, CHMP3, CHMP4A,
CHMP4B, CHMP5, CHMP6, CHMP7, CHN1, CHORDC1, CHPF, CHPF2, CHPT1, CHRM1, CHRNA9, CHST11, CHST14, CHST15, CHSY1, CHTF18, CHTF8, CHTOP, CHURC1, CIAO1, CIAO2A, CIAO2B, CIAO3, CIAPIN1, CIART,
CIB1, CIB2, CIC, CIDEA, CIDEB, CIDEC, CIDECP1, CILK1, CIMAP1A, CIMAP1C, CIMAP2, CIMIP6, CINP, CIP2A, CIPC, CIRBP, CIRSR, CISD1, CISD2, CISD3, CISH, CIT, CITED2, CITED4, CIZ1,
CKAP2, CKAP2L, CKB, CKLF, CKLF-CMTM1, CKS1B, CKS2, CLASP1, CLASRP, CLBA1, CLCA1, CLCA2, CLCA4, CLCC1, CLCN2, CLCN3, CLCN4, CLCN5, CLCN6, CLDN12, CLDN14, CLDN15, CLDN25, CLDN6, CLDN7,
CLDN9, CLDND1, CLEC10A, CLEC12A, CLEC16A, CLEC2B, CLEC2D, CLEC2L, CLEC3B, CLEC4A, CLEC4D, CLEC4E, CLEC6A, CLHC1, CLIC1, CLIC2, CLIC4, CLINT1, CLIP1, CLIP2, CLIP4, CLK1, CLK2, CLK3, CLK4,
CLN3, CLN6, CLN8, CLNS1A, CLP1, CLPB, CLPTM1, CLPTM1L, CLPX, CLRN2, CLRN3, CLSPN, CLSTN3, CLTA, CLTB, CLTC, CLTRN, CLUH, CLUHP3, CLYBL, CMA1, CMAHP, CMAS, CMC1, CMIP,
CMKLR1, CMPK1, CMPK2, CMSS1, CMTM3, CMTM5, CMTM6, CMTM7, CMTR1, CMTR2, CNBD2, CNBP, CNDP2, CNEP1R1, CNIH1, CNIH2, CNIH4, CNKSR3, CNNM2, CNNM3, CNNM4, CNOT1, CNOT10, CNOT11, CNOT2,
CNOT3, CNOT4, CNOT6, CNOT6L, CNOT7, CNOT8, CNOT9, CNP, CNPPD1, CNPY2, CNPY3, CNPY4, CNR2, CNRIP1, CNST, CNTD1, CNTLN, CNTROB, COA3, COA4, COA5, COA6, COA7, COA8, COASY,
COBLL1, COG1, COG3, COG4, COG5, COG6, COG7, COG8, COL17A1, COL18A1, COL4A3, COL4A4, COLEC11, COLQ, COMMD1, COMMD10, COMMD2, COMMD3, COMMD4, COMMD5, COMMD6, COMMD7, COMMD8, COMMD9, COMT,
COMTD1, COP1, COPA, COPB2, COPE, COPRS, COPS2, COPS3, COPS4, COPS5, COPS6, COPS7A, COPS7B, COPS8, COPS9, COPZ1, COPZ2, COQ10A, COQ10B, COQ2, COQ4, COQ5, COQ6, COQ7, COQ8A,
COQ8B, COQ9, CORO1A, CORO1C, CORO2A, CORO7, CORO7-PAM16, COX10, COX11, COX14, COX15, COX16, COX17, COX18, COX20, COX5A, COX5B, COX6A1, COX6C, COX7A1, COX7A2, COX7A2L, COX7B, COX7C, COX8A,
COXFA4, COXFA4L2, CP, CPA1, CPA3, CPA4, CPA6, CPAP, CPEB2, CPEB3, CPEB4, CPED1, CPNE1, CPNE3, CPNE7, CPOX, CPQ, CPS1, CPSF1, CPSF2, CPSF6, CPSF7, CPT1A, CPT1C, CPT2,
CPXM1, CR1L, CRACR2A, CRAMP1, CRAT, CRB3, CRBN, CRCP, CREB1, CREB3, CREB3L1, CREB3L3, CREBBP, CREBL2, CREBRF, CREBZF, CREG1, CRELD1, CRELD2, CREM, CRIM1, CRIP1, CRIP2, CRIPT, CRISP1,
CRISP2, CRISP3, CRK, CRKL, CRLF2, CRLF3, CRLS1, CRNKL1, CROCC, CROT, CRPPA, CRTAP, CRTC3, CRY2, CRYBA4, CRYBB1, CRYBB2P1, CRYBG1, CRYGA, CRYGD, CRYZ, CRYZL1, CS, CSDC2, CSF2,
CSF2RB, CSF2RBP1, CSF3, CSGALNACT2, CSK, CSNK1A1, CSNK1G1, CSNK1G2, CSNK2B, CSPP1, CSRNP1, CSRP1, CST6, CST7, CSTB, CSTF1, CSTF2, CSTF2T, CSTF3, CTBP1, CTBP1-DT, CTBS, CTC1, CTCF, CTDNEP1,
CTDP1, CTDSP1, CTDSP2, CTDSPL, CTDSPL2, CTF1, CTNNA1, CTNNA3, CTNNB1, CTNND1, CTNS, CTPS1, CTR9, CTRL, CTSA, CTSB, CTSC, CTSD, CTSE, CTSG, CTSH, CTSL, CTSO, CTSS, CTSZ,
CTU1, CTU2, CUEDC1, CUEDC2, CUL3, CUL4A, CUL4B, CUL5, CUL9, CUTA, CUTC, CUX1, CWC15, CWC22, CWC25, CWC27, CWF19L2, CX3CL1, CX3CR1, CXCL10, CXCL14, CXCL2, CXCL3, CXCL5, CXCL8,
CXCL9, CXCR4, CXorf58, CXorf65, CXXC1, CXXC1P1, CXXC5, CYB561, CYB561D1, CYB561D2, CYB5A, CYB5B, CYB5D1, CYB5D2, CYB5R1, CYB5R3, CYB5R4, CYBA, CYBC1, CYBRD1, CYC1, CYCS, CYLD, CYP11B1, CYP17A1,
CYP1B1, CYP20A1, CYP27A1, CYP2B6, CYP2S1, CYP2W1, CYP4B1, CYP4F12, CYP4F2, CYP4F22, CYP4F3, CYP4X1, CYP51A1, CYREN, CYRIB, CYSLTR1, CYSRT1, CYTH1, CYTH2, CYTH3, CYTH4, CYTOR, CZIB, D2HGDH, DAAM1,
DAB2, DACT3, DAD1, DAG1, DAGLB, DALRD3, DAND5, DAP, DAP3, DAPK1, DAPK2, DAPK3, DAPP1, DARS1, DARS2, DAZAP1, DAZAP2, DBF4, DBF4B, DBI, DBN1, DBNL, DBP, DBR1, DBT,
DBX2, DCAF1, DCAF10, DCAF11, DCAF12, DCAF13, DCAF15, DCAF16, DCAF17, DCAF4, DCAF5, DCAF6, DCAF7, DCAF8, DCAKD, DCK, DCLRE1A, DCLRE1B, DCLRE1C, DCP1A, DCP1B, DCP2, DCPH1, DCPS, DCTN1,
DCTN2, DCTN5, DCTN6, DCTPP1, DCUN1D1, DCUN1D2, DCUN1D3, DCUN1D5, DDAH2, DDB1, DDB2, DDC, DDHD1, DDHD2, DDI2, DDIAS, DDIT3, DDIT4, DDOST, DDR1, DDR2, DDT, DDX1, DDX11, DDX11L2,
DDX12P, DDX17, DDX19A, DDX19B, DDX20, DDX23, DDX24, DDX28, DDX31, DDX39A, DDX39B, DDX3X, DDX3Y, DDX41, DDX42, DDX46, DDX47, DDX49, DDX5, DDX50, DDX52, DDX54, DDX55, DDX56, DDX59,
DDX6, DDX60L, DECR1, DEDD, DEDD2, DEF6, DEF8, DEFB128, DEGS1, DEK, DELE1, DENND10, DENND1A, DENND1B, DENND2C, DENND2D, DENND3, DENND4A, DENND4B, DENND4C, DENND5A, DENND6A, DENND6B, DEPDC1, DEPDC1B,
DEPDC5, DEPDC7, DEPTOR, DERA, DERL1, DERL2, DERL3, DES, DESI1, DET1, DEXI, DFFA, DFFB, DGAT1, DGAT2, DGCR8, DGKA, DGKE, DGKH, DGKZ, DGUOK, DHCR24, DHCR7, DHDDS, DHDH,
DHFR, DHFR2, DHODH, DHRS1, DHRS11, DHRS12, DHRS13, DHRS3, DHRS4, DHRS7, DHRS7B, DHTKD1, DHX15, DHX16, DHX29, DHX30, DHX33, DHX35, DHX37, DHX38, DHX40, DHX57, DHX58, DHX8, DHX9,
DIAPH1, DIAPH3, DICER1, DICER1-AS1, DIDO1, DIMT1, DIO2, DIP2B, DIPK2A, DIS3, DIS3L, DIS3L2, DISC1, DISP2, DKC1, DKKL1, DLAT, DLD, DLEU1, DLEU2, DLG1, DLG2, DLG4, DLGAP5, DLL4,
DLST, DLX1, DMAC1, DMAC2, DMAP1, DMBX1, DMKN, DMP1, DMTF1, DMTN, DMXL1, DMXL2, DNA2, DNAAF10, DNAAF19, DNAAF2, DNAAF4, DNAAF5, DNAAF6, DNAAF9, DNAH1, DNAH14, DNAH6, DNAI1, DNAI4,
DNAI7, DNAJA1, DNAJA3, DNAJA4, DNAJB1, DNAJB11, DNAJB12, DNAJB13, DNAJB14, DNAJB2, DNAJB3P, DNAJB4, DNAJB6, DNAJB9, DNAJC10, DNAJC11, DNAJC13, DNAJC14, DNAJC16, DNAJC17, DNAJC18, DNAJC19, DNAJC2, DNAJC21, DNAJC24,
DNAJC25, DNAJC27, DNAJC27-AS1, DNAJC3, DNAJC30, DNAJC5G, DNAJC6, DNAJC7, DNAJC8, DNAJC9, DNAJC9-AS1, DNASE1L1, DNASE2, DNASE2B, DNLZ, DNM1, DNM1L, DNM2, DNM3OS, DNMBP, DNPEP, DNTTIP1, DNTTIP2, DOCK10, DOCK2,
DOCK6, DOCK7, DOCK8, DOCK8-AS1, DOCK9, DOHH, DOK1, DOK2, DOK3, DOK4, DOLK, DOLPP1, DONSON, DOP1A, DOP1B, DORIP1, DPAGT1, DPCD, DPEP2, DPEP3, DPF2, DPF3, DPH1, DPH3, DPH5,
DPH6, DPM2, DPP7, DPP8, DPP9, DPY19L1, DPY19L2P3, DPY19L4, DPY30, DPYD, DPYSL2, DQX1, DR1, DRAM1, DRAM2, DRC10, DRC2, DRC3, DRC7, DRC8, DRC9, DRG1, DRG2, DROSHA, DSC2,
DSCAML1, DSCC1, DSN1, DSTN, DSTYK, DTD1, DTD2, DTL, DTNB, DTNBP1, DTWD1, DTWD2, DTX1, DTX3, DTX4, DTYMK, DUS1L, DUS2, DUS3L, DUS4L, DUSP1, DUSP10, DUSP12, DUSP14, DUSP16,
DUSP18, DUSP19, DUSP2, DUSP21, DUSP23, DUSP28, DUSP3, DUSP5, DUSP6, DUSP7, DUT, DVL2, DXO, DYM, DYNC1H1, DYNC1I2, DYNC1LI1, DYNC1LI2, DYNC2H1, DYNC2I1, DYNC2I2, DYNLL1, DYNLRB1, DYNLT2, DYNLT2B,
DYNLT4, DYRK1A, DYRK3, DYSF, DZANK1, DZIP3, E2F1, E2F2, E2F3, E2F4, E2F6, E2F8, E4F1, EAF1, EAF2, EAPP, EARS2, EBAG9, EBF2, EBNA1BP2, EBP, EBPL, ECD, ECE1, ECE2,
ECHDC1, ECI1, ECI2, ECM1, ECPAS, ECSIT, ECT2, EDA, EDC3, EDEM2, EDEM3, EDNRA, EDNRB, EDRF1, EEA1, EED, EEF1A1, EEF1AKMT1, EEF1AKMT3, EEF1B2, EEF1D, EEF1G, EEF2, EEF2K, EEFSEC,
EEIG1, EEIG2, EEPD1, EFCAB10, EFCAB11, EFCAB13, EFCAB14, EFCAB3, EFCAB6, EFCAB7, EFCAB8, EFEMP2, EFHC1, EFHC2, EFHD2, EFL1, EFNA4, EFS, EFTUD2, EGFL7, EGLN1, EGLN2, EGR1, EGR2, EGR3,
EHBP1, EHBP1L1, EHD2, EHD3, EHD4, EHF, EHHADH, EHMT2, EID3, EIF1, EIF1AD, EIF1AX, EIF1AY, EIF1B, EIF2A, EIF2AK1, EIF2AK3, EIF2AK4, EIF2B1, EIF2B4, EIF2B5, EIF2S3, EIF3A, EIF3B, EIF3C,
EIF3D, EIF3E, EIF3F, EIF3I, EIF3J, EIF3L, EIF4A1, EIF4A2, EIF4A3, EIF4B, EIF4E, EIF4E2, EIF4EBP1, EIF4EBP2, EIF4ENIF1, EIF4G1, EIF4G2, EIF4H, EIF5, EIF5A, EIF5B, EIF6, EIPR1, ELAC1, ELAC2

Gene set: GATA1
GATA binding protein 1 (globin transcription factor 1). This gene encodes a protein which belongs to the GATA family of transcription factors. The protein plays an important role in erythroid development by regulating the switch of fetal hemoglobin to adult hemoglobin. Mutations in this gene have been associated with X-linked dyserythropoietic anemia and thrombocytopenia. [provided by RefSeq, Jul 2008] (NCBI Entrez Gene Database, 2623)
Link: http://www.ncbi.nlm.nih.gov/gene/2623
